# MP:0000097 short maxilla

Organism: Mus musculus
Source: Enrichr library MGI Mammalian Phenotype 2017
Set type: genes associated with a phenotype

Genes (35):
- Arid5b (AT-rich interaction domain 5B)
- Arsb (arylsulfatase B)
- Bcl11b (B cell leukemia/lymphoma 11B)
- Bmp5 (bone morphogenetic protein 5)
- Chst11 (carbohydrate sulfotransferase 11)
- Crebbp (CREB binding protein)
- Dlx5 (distal-less homeobox 5)
- Fgfr2 (fibroblast growth factor receptor 2)
- Gja1 (gap junction protein, alpha 1)
- Gli2 (GLI-Kruppel family member GLI2)
- Hoxa3 (homeobox A3)
- Hras (Hras proto-oncogene, GTPase)
- Kmt2d (lysine (K)-specific methyltransferase 2D)
- Lmna (lamin A)
- Ltbp1 (latent transforming growth factor beta binding protein 1)
- Ltbp3 (latent transforming growth factor beta binding protein 3)
- Mir140 (microRNA 140)
- Mmp14 (matrix metallopeptidase 14 (membrane-inserted))
- Mmp2 (matrix metallopeptidase 2)
- Msx1 (msh homeobox 1)
- Npr2 (natriuretic peptide receptor 2)
- Pax7 (paired box 7)
- Pfas (phosphoribosylformylglycinamidine synthase (FGAR amidotransferase))
- Phex (phosphate regulating endopeptidase homolog, X-linked)
- Pkdcc (protein kinase domain containing, cytoplasmic)
- Satb2 (special AT-rich sequence binding protein 2)
- Schip1 (schwannomin interacting protein 1)
- Sh3pxd2b (SH3 and PX domains 2B)
- Six1 (sine oculis-related homeobox 1)
- Sox9 (SRY (sex determining region Y)-box 9)
- Tcof1 (treacle ribosome biogenesis factor 1)
- Tfap2a (transcription factor AP-2, alpha)
- Tiparp (TCDD-inducible poly(ADP-ribose) polymerase)
- Trps1 (transcriptional repressor GATA binding 1)
- Zeb1 (zinc finger E-box binding homeobox 1)
